microRNA set: thymocyte apoptotic process (GO:0070242)
Species: Rattus norvegicus
Database: miEAA, GO Annotations indirect mature

microRNAs (9):
rno-miR-181a-5p rno-miR-221-3p rno-miR-222-3p rno-miR-24-3p rno-miR-29a-3p rno-miR-30a-5p rno-miR-30b-5p rno-miR-30c-5p rno-miR-34a-5p
